Regulator: mmu-miR-101a-3p
Species: Mus musculus
Database: RegNetwork

Targets (800):
Fosl2, Vcan, Pank1, Zfp113, Slc20a2, Pank3, Asic1, Pappa2, Kpna3, Mycn, Syn2, Zfp652, Zswim6, Mgrn1, Lrrc39, Rnf38, Bcas3, Tspan5, Tm9sf3, Kbtbd2, Tmed5, Map3k13, Abhd17b, Smarca2, Tsc22d1,
Gga3, Ott, Bclaf1, Ccdc85a, Fbxo27, Stk26, Rnf139, Rab14, Nkiras1, St18, Rps6ka5, Snn, Golga4, Afdn, Atp2b2, Myb, Wdfy3, Smap1, Kdm7a, Lifr, Nup188, Zfp367, Stam2, Ppp2r2a, Fap,
Fundc1, Uevld, Adcy6, Sall1, Mob4, Egln2, Odf2, Phf3, Nr1d2, Trim2, Bcl2l11, Cblb, Slc30a7, Lratd1, Crebzf, Eif5a2, Cyp46a1, Zfp827, Mex3c, Erp44, Ube2a, Gad2, Fmr1, BC017647, Ankrd40,
Fam3c, Tmem68, Cadm1, B3galt1, Rundc3b, Stim2, Zc3h11a, Pik3c2b, Rreb1, Neurod1, Dennd2c, Rap2b, Slc12a2, Spaca9, Odz3, Rars1, Atxn7l3, Iffo2, Vps35, Sumo3, Hvcn1, Rad54l2, Slc38a2, Cers2, Lmnb1,
Hoxd4, Cttnbp2, Msx1, Slain2, Tk2, Purg, Mmp15, Pde4a, Kbtbd8, Tspyl4, Pomgnt1, Tanc1, Mex3b, Accsl, Ikzf2, Runx1, Batf3, Yy1, Nufip2, Cmya5, Slc4a4, Ccdc88a, Hapln1, Col4a3, Derl2,
Elf5, Ino80d, G3bp2, Slc23a2, Robo2, Ttbk2, Mak, Lrrn3, Rnf170, Khdrbs2, Junb, Ndfip1, Mppe1, Cdc14a, Cilk1, Clcn3, Wfdc3, Lrrn1, Selenoi, Slc25a3, Hes6, Arhgap26, Ric1, Ralgps1, Samd5,
Chek1, Kif5b, Tafa1, Polg, Cimap3, Pptc7, Tmem135, Stat6, Fat4, BC031353, Ostm1, Bex2, Sec24a, Slc25a12, Emd, Akirin1, Top1, Med14, Desi2, Phex, Nr6a1, Ajap1, Zfp207, Pak5, Atg101,
Nsd1, Rasd2, Mpzl3, Rbl2, Hnrnph1, Arhgef3, Lingo2, Cbfa2t2, Bnip2, Ets1, Skint9, Hnf4g, Gcc2, Cxxc4, Nog, Cadm2, Prpf4b, Lmtk2, Wdr73, Tnrc6b, Fam168a, Ankib1, Tmem161b, Kctd6, Cib4,
Sox11, Arcn1, Rsf1, Fbxw11, Ank2, Asxl2, Bcl11a, Flrt2, Zbtb7c, Ppfia4, Slc19a2, Zfp704, Sltm, Fam78a, Ss18, Iqcb1, Sec24d, Kcnb2, Etv1, Cebpa, Ctcf, Arf1, Sox9, Hbp1, Cxxc5,
Tmem65, Adamtsl3, Kat6b, Rxrb, Hdac9, Myrip, Rbm27, Stk4, Rab38, Papolg, Ndufv1, Rap2c, Aplp2, Med13, Plxnb1, Camta1, Tet1, Sub1, Lcorl, Cdc42ep3, Brd8, Zswim5, Zc3h4, Pogz, Xkr6,
Zfp598, Ghr, Ncoa6, Ntf3, Magi1, Tgif2, Gse1, Rspo2, Tnpo1, Uhmk1, Cdh11, Nr2f2, Ctr9, Mcph1, Ccdc18, Trim44, Prelid3b, Akap11, Dip2c, Selenop, Neto2, Syncrip, Sp4, Spidr, Snx4,
Ipo5, Dusp1, Tsc22d2, Otud4, Ndrg3, Hspe1, Rarb, Hnrnpf, Fam76b, Plxna2, Dag1, Nap1l3, Xpr1, Tgfbr3, Bicd2, Rbbp7, Dtna, Rnf25, Hnrnpu, Cav3, Marcksl1, Pds5b, Ascc3, Lrrtm1, Cad,
Rsrc2, Zfhx3, Atrx, Egln1, Anxa2, Mbnl2, Rbbp6, Dipk2a, Ankrd12, Tmeff1, Hand2, Inpp5d, Rrm1, Dyrk1a, Tab2, Agfg1, Ywhaz, Icos, Gm1587, Hnrnpab, Lrp2, Ablim3, Celf2, Nin, Insl5,
Ywhae, Onecut2, Tulp4, Gdf10, Itga8, Zcchc2, Trappc8, Aldh1a3, Bdp1, Rc3h2, Spop, Cxadr, 2410004B18Rik, Rgs14, Stau2, Neurod4, Adamts10, Ranbp9, Zfp804a, Mlec, Ddit4, Mapk6, Ppp1r8, Zbtb34, Bach2,
Arid4b, Ppp3r1, Acvr1c, Rnf111, Ccng2, Nrxn1, Arpp21, Rbm25, mt-Co2, Ap3s1, Map2k4, Tfap4, Glce, Dcbld2, Mtcl1, Fga, Emc6, Jdp2, Khdrbs3, Cep350, Ece1, Qki, Glcci1, Tshz3, Rnf44,
Fcsk, Klf6, Dstyk, Bbs9, Rnmt, Foxo6, Lrrtm2, Cpeb2, Kdm3a, Abca1, Ube2d2a, Castor2, 8030474K03Rik, Trpc4, Fbxw8, Dnmt3a, Mapk8, Cmc1, Magea13, Pip5k1c, Ehbp1, Chtf8, Zfand3, Crebrf, Tab3,
Dock3, Ctdspl2, Hdgfl3, Dmxl2, Ash1l, Nacc1, Akt1, Gan, Ankrd17, Slc39a10, Gabrb2, Agk, Ubr3, Stc1, Grb7, Actl11, Prkaa1, Col10a1, Pafah1b1, Bmpr1b, Mboat1, Glra2, Ubap2l, Bzw2, Bmx,
Mmd2, Fndc3a, Awat2, Ptpn9, Map3k8, Kpna2, Zfp385b, Pnrc1, Dok2, Samsn1, Ezh2, Eya1, Bhlhb9, Sel1l, Cdk5r1, Crisp4, Nrk, Phf20l1, Rspo1, Nid2, Mtor, Kat7, Enpep, Socs7, Ube2q1,
Tent4b, Nova1, Trp63, Abhd17c, Kcna1, Rock2, Epb41l1, Mff, Eln, Tnks2, Cdh5, Erbin, Filip1l, Gsk3b, Stard13, Lrrfip1, Lcor, Atxn1l, Mmp16, Sox6, Slc12a7, Ubr7, Tfpi2, Rhoa, Zeb1,
Pknox1, Pcdh7, Camsap2, Cxcl10, Cpeb1, Arfgef3, Abtb2, Sgpl1, Ankrd11, Zfp148, Hey2, Pex5, Cdk8, Nptx1, Ifi44l, Nol4l, Lrrc4, Mrgbp, Nek7, Srf, Gmps, Dip2b, Pacrg, Foxf2, Atp1b1,
Pnisr, Ccnt2, Tmem39b, Crls1, Hapstr1, Rhoq, Fzd6, Prkar2b, Tbc1d14, Pkn2, Crtam, Ppfia2, Proser1, Lonrf1, Bzw1, Wsb1, Dgki, Sucla2, Mycl, Lgals8, Tcf4, Sult4a1, Nr3c2, Mbtd1, Tmem19,
Ccnj, Kcnd2, Mbnl3, Rab1, Vwc2, Id4, Morn4, Abcc5, Dpy30, Adamts20, Rbmx, Usp38, Nalcn, Ypel2, Usp47, Sacm1l, Dlg5, Ro60, Arid2, Rpgrip1l, Efnb2, Sorcs3, Srsf10, Map3k4, Sinhcaf,
Cacnb2, Trhr, Dlc1, Sim1, Kif2a, Ndrg4, Spata2, Terf2, Igfbp5, Asxl1, Tfdp2, Stmn1, Hnf1b, Aebp2, Phlda1, Stag2, Npnt, Parn, Emp2, Socs5, Zfp618, Ehmt1, Phtf1, Negr1, Naa30,
Ncoa2, Gja1, Chrm3, Fbxl14, Ocln, Rab6a, Zfx, Arid1a, Sgk1, Slc2a13, Scn2a, Metap1, Fbxw7, Ubn2, Rabgap1l, Fryl, Rab30, Ddx3x, AI593442, Timp3, Prrc2c, Mstn, Cct4, Frs2, Nudt11,
Rgs1, Ptar1, Rin2, Bclaf3, Tal1, Stk24, Tnfaip8l3, Nup42, Atp1b2, Cd2ap, Mrps23, Kmt2a, Pcdh18, Atxn1, Rhot1, Ppfia1, 6030498E09Rik, Ing3, App, Ppp2r5e, Rab39b, Cebpz, Shisa6, Slc25a36, Begain,
Cdh20, Gpr85, Mef2a, Tspan3, Scn8a, Tet2, Creb1, Ankzf1, Arrdc3, Dnajc7, Ssx2ip, Son, Zfp36l2, Kif1b, Klf8, Dcaf7, Hycc2, Mapk7, Pdzd11, Cdyl, Pdgfa, Pcgf5, Nfib, Nlk, Myo1e,
Mbnl1, Scn1a, Mxd1, Smarca4, Smarca1, Emp1, Chmp5, Pcdh10, Trim63, Bean1, Rap1b, Cyp2j13, Togaram1, Rragd, Sh3gl2, Ube2d3, Kdm6b, Lrrfip2, Cxcl12, Fos, Fzd4, Thrb, Ube2d1, Tbpl1, Rtn4,
Ipo8, Ptpn2, Nfe2l2, Lhx9, Ero1a, Polr1d, Sgip1, Asb5, Wscd1, Ankrd52, Mepce, Gab1, Ttn, Htra3, Tanc2, Garre1, Itm2a, Chd1, Pcdh8, Kat6a, Gnb1, Ddx19b, Adamts17, Cbx4, Brpf1,
Ace2, Mmgt1, Rev3l, Met, Greb1l, Tia1, Elapor1, Dcun1d3, Has2, Rab5a, Ipo11, Magi2, Smarcd1, Tead3, Ptgs2, Akip1, Zeb2, Trp53inp2, Trib1, Ablim1, Pde1c, Unc79, Top2a, Rorb, Baz2a,
Gzf1, Slc1a1, Pals1, Smyd4, Zfp746, Eif4g2, Ptprj, Ogt, Etv5, Ceacam13, Fmn2, Nacc2, Zfp654, Pakap, Btbd3, Tgfbr1, Baz2b, Epn2, Rbm47, Tgif1, Kdm5a, Phf6, E2f3, Kpnb1, BC057022,
Hipk1, Tspan12, Kansl1l, Cpeb3, Zbtb18, Zfp24, Unc45a, Ccnc, Esco1, Tnrc6a, Fam120c, Lrch1, Eed, Edem3, Flrt3, Prok2, Sik2, Has1, Fubp3, Plagl1, Foxp1, Zc3h11d, Naca, Pak3, Trpc7,
Dr1, Dmd, Fbn2, Wnk1, Pum2, Epc1, Mtss2, Vcam1, Aspn, Mtmr2, Gata3, Dlgap3, Tlk2, Dgcr2, Zfp532, Akt3, Zfhx4, Cbl, Rac1, Trio, Srpk2, Trp53inp1, Scamp1, Vkorc1l1, Tbl1xr1
